Organism: Xenopus tropicalis
Source: Alliance of Genome Resources disease annotations
Evidence codes: IEA electronic annotation

Associated genes (1):
- reep1 (receptor accessory protein 1): implicated via orthology, IEA based on REEP1 (Hsa)

Disease: autosomal recessive distal hereditary motor neuronopathy 6
An autosomal recessive distal hereditary motor neuronopathy characterized by onset of distal muscle weakness in early infancy and that has material basis in homozygous mutation in the REEP1 gene on chromosome 2p11.
Identifier: DOID:0081425
Synonyms: distal hereditary motor neuropathy, autosomal recessive 6; distal spinal muscular atrophy, autosomal recessive, 6; Distal Spinal Muscular Atrophy Type 6; DSMA6; HMNR6
Parent terms: is a autosomal recessive distal hereditary motor neuronopathy
